Organism: Homo sapiens
Source: Probes & Drugs

Targets (25):
- CCNH (cyclin H): biochemical pActivity 7.29
- CSNK1A1 (casein kinase 1 alpha 1): biochemical pActivity 5.86
- MNAT1 (MNAT1 component of CDK activating kinase): biochemical pActivity 7.29
- DYRK1A (dual specificity tyrosine phosphorylation regulated kinase 1A): biochemical pActivity 6.48
- PIM2 (Pim-2 proto-oncogene, serine/threonine kinase): biochemical pActivity 6.53
- CDK2 (cyclin dependent kinase 2): biochemical pActivity 8.33
- CDK19 (cyclin dependent kinase 19): inhibitor; biochemical pActivity 7.98
- CSNK2A2 (casein kinase 2 alpha 2): biochemical pActivity 6.55
- KCNH2 (potassium voltage-gated channel subfamily H member 2): biochemical pActivity 6.16
- CYP1A2 (cytochrome P450 family 1 subfamily A member 2): biochemical pActivity 7.1
- CDK5 (cyclin dependent kinase 5): biochemical pActivity 8.82
- CLK2 (CDC like kinase 2): biochemical pActivity 7.68
- CCNC (cyclin C): biochemical pActivity 7.98
- CLK1 (CDC like kinase 1): biochemical pActivity 8.28
- HIPK3 (homeodomain interacting protein kinase 3): biochemical pActivity 6.88
- CCNE1 (cyclin E1): biochemical pActivity 9.01
- CDK7 (cyclin dependent kinase 7): biochemical pActivity 7.29
- CDK8 (cyclin dependent kinase 8): inhibitor; biochemical pActivity 8.44; cellular pActivity 5.13
- HASPIN (histone H3 associated protein kinase): biochemical pActivity 7.34
- ROCK1 (Rho associated coiled-coil containing protein kinase 1): biochemical pActivity 6.14
- CDK5R1 (cyclin dependent kinase 5 regulatory subunit 1): biochemical pActivity 8.82
- CDK9 (cyclin dependent kinase 9): biochemical pActivity 5.97
- CCNA2 (cyclin A2): biochemical pActivity 8.33
- CLK4 (CDC like kinase 4): biochemical pActivity 8.57
- MAPK15 (mitogen-activated protein kinase 15): biochemical pActivity 5.87

Compound: SEL120-34A free base
